microRNA set: Hnrnpa1
Species: Mus musculus
Database: miEAA, NPInter mature

microRNAs (27):
- mmu-miR-139-3p
- mmu-miR-141-3p
- mmu-miR-187-3p
- mmu-miR-1a-3p
- mmu-miR-206-3p
- mmu-miR-216a-5p
- mmu-miR-216b-5p
- mmu-miR-22-3p
- mmu-miR-224-5p
- mmu-miR-290a-3p
- mmu-miR-292a-3p
- mmu-miR-293-3p
- mmu-miR-294-3p
- mmu-miR-295-3p
- mmu-miR-331-3p
- mmu-miR-350-3p
- mmu-miR-376a-3p
- mmu-miR-381-3p
- mmu-miR-451a
- mmu-miR-490-3p
- mmu-miR-539-3p
- mmu-miR-6349
- mmu-miR-6382
- mmu-miR-677-5p
- mmu-miR-703
- mmu-miR-764-3p
- mmu-miR-96-5p
